# hepatocyte growth factor receptor signaling pathway

Organism: Homo sapiens
Source: Gene Ontology annotations
Aspect: biological process
Evidence codes: IBA biological aspect of ancestor; IDA direct assay; IEA electronic annotation; IMP mutant phenotype

The series of molecular signals initiated by a ligand binding to a hepatocyte growth factor receptor, and ending with the regulation of a downstream cellular process, e.g. transcription.

Genes annotated directly (8):
- STMN1 (stathmin 1): involved in, IMP (occurs in epithelial cell) PMID:25198505
- MET (MET proto-oncogene, receptor tyrosine kinase): involved in, IDA PMID:25198505; IEA
- NRP1 (neuropilin 1): involved in, IMP PMID:21245381
- HGF (hepatocyte growth factor): involved in, IDA PMID:21245381; IBA
- RAC1 (Rac family small GTPase 1): involved in, IMP (occurs in epithelial cell) PMID:25198505
- BCAR1 (BCAR1 scaffold protein, Cas family member): involved in, IMP PMID:21245381
- MUC20 (mucin 20, cell surface associated): involved in, IEA; IBA
- PAK1 (p21 (RAC1) activated kinase 1): involved in, IMP (occurs in epithelial cell) PMID:25198505

Identifier: GO:0048012
Synonyms: HGF receptor signaling pathway; HGF receptor signalling pathway
Parent terms: is a cell surface receptor protein tyrosine kinase signaling pathway
